# fructose 2,6-bisphosphate biosynthesis

Organism: Saccharomyces cerevisiae
Source: YeastCyc, ConsensusPathDB

Genes (4):
- FBP26 (fructose-2,6-bisphosphatase)
- PFK26 (6-phosphofructo-2-kinase)
- PFK27 (6-phosphofructo-2-kinase)
- YLR345W (bifunctional fructose-2,6-bisphosphate 2-phosphatase/6-phosphofructo-2-kinase)
